Organism: Homo sapiens
Source: Harmonizome dataset CCLE Cell Line Gene CNV Profiles
Set type: cell line
Association: gene-cell line associations by copy number variation of gene across cell lines
Measurement: copy number variation by microarray

High copy number (998):
ZNF787, ALOX15, GPR65, HISLA, SPATA7, KCNK10, GALC, HOMER3, DDX49, UPF1, COPE, CERS1, GDF1, SUGP2, GABRB1, COMP, KLHL26, REX1BD, TMEM59L, FKBP8, CRLF1, CRTC1, ZKSCAN2, UBA52, KXD1,
CHP2, RBBP6, ERN2, PLK1, DCTN5, UBFD1, COG7, NDUFAB1, PALB2, EARS2, GGA2, SCNN1B, USP31, SCNN1G, AQP8, LCMT1-AS2, LCMT1, LOC554206, ZC3H14, WT1-AS, WT1, TEX41, LINC01148, FOXN3-AS2, FOXN3-AS1,
EFCAB11, TTC8, TDP1, FOXN3, FLRT2, HS3ST2, OR51E2, OR51D1, OR51E1, ELL, CACNG3, ARHGAP17, TNRC6A, SLC5A11, PTPN21, EML5, LMO2, IGSF6, METTL9, GPR68, PPP4R3A, DGLUCY, RPS6KA5, SNORA11B, CCDC88C,
PSMC1, NRDE2, KCNK13, LINC00642, CCDC73, EIF3M, TCP11L1, LINC00294, QSER1, HIPK3, DEPDC7, PRRG4, CSTF3, CSTF3-DT, FBXO3, C11orf91, CD59, SLC25A42, TMEM161A, MEF2B, ARMC6, BORCS8, BORCS8-MEF2B, HAPLN4, TM6SF2,
PRKCB, MIR4676, OTOA, NR2C2AP, RFXANK, NCAN, KIAA1549L, CAPRIN1, SEL1L, SNORA79, GTF2A1, CALM1, FGF1, SUGP1, NRXN3, CEP128, MCU, DIO2, DIO2-AS1, ABTB2, NAT10, STON2, HS3ST4, PRR5L, COMMD9,
TRAF6, IFTAP, RAG2, RAG1, CAMK2G, CDR2, RRN3P1, PDZD9, UQCRC2, TTC7B, CAT, ELF5, HSPB3, ANKRD30A, TASOR2, GPBP1, LOC643201, LDLRAD3, EHF, MIR3973, LOC100507387, MOSMO, VWA3A, EEF2K, MIR581,
LILRP2, FAM153B, HUNK, LILRB1, LILRB4, LOC642366, PAMR1, FJX1, TRIM44, SNX18, TSHR, OR52E8, LILRA1, ISL1, LOC100130849, OR52E4, POM121L12, SLC38A8, AGAP5, MYOZ1, SYNPO2L, LAIR2, LILRA2, KIR3DX1, APIP,
MIR1343, DKFZp434L192, COBL, POLR3E, MIR3147, GUSBP10, ZNF479, ZNF716, FST, ZNF682, LYRM1, TFPT, HNRNPA1P10, TMC4, CNOT3, LENG1, LOC650226, PRPF31, MBOAT7, NDUFS4, TSEN34, PDHX, GSG1L, SLC1A2, CD44,
LAIR1, LILRA4, LILRB5, LILRA5, LILRB2, CDC42EP5, LENG9, LENG8, THUMPD1, ZNF90, PHKG1, SUMF2, LPAR2, GMIP, ATP13A1, NDUFA13, YJEFN3, CILP2, TSSK6, PBX4, LINC00663, SPANXA2-OT1, ZP2, LDAF1, ANKS4B,
ABCA15P, CRYM, DNAH3, RPS9, MIR4752, TTYH1, DCUN1D3, PELO, CHCHD2, NUPR2, SNORA15, CCT6A, NIPSNAP2, PSPH, MRPS17, SEPTIN14, ZNF713, LOC81691, ZNF101, ARMC5, ZNF843, COX6A2, ITGAD, GP2, UMOD,
TGFB1I1, SLC5A2, PDILT, MIR193B, MIR365A, ZNF267, MIR4718, LILRA3, MAU2, MRTFB, SNX29P1, IL27, CLN3, APOBR, XPO6, NUPR1, SGF29, SULT1A2, ERCC4, ACSM3, ERI2, ZNF486, ITGA1, FKBP9P1, LINC02914,
ITGAX, ITGAM, BCKDK, PYDC1, PRSS8, PYCARD, FUS, PRSS36, KAT8, TRIM72, AHSP, YBX3P1, RUSF1, CLUHP3, KRABD5, MUC15, SLC5A12, PARN, ZNF737, ARL15, FERMT2, ZNF93, ZNF253, GNPNAT1, ERO1A,
PSMC6, STYX, ZNF506, SBK1, SULT1A1, GATAD2A, CHGA, GOLGA5, LGMN, RRN3P3, LYSET, MOAP1, NPIPB5, SMG1P1, OTOAP1, HPVC1, LINC00520, KTN1, KTN1-AS1, RPL13AP3, TBPL2, ATG14, SHISA9, SLC7A5P1, SPN,
QPRT, MIR548Y, ITPK1-AS1, SYNE3, DLGAP5, LGALS3, GLRX5, SCARNA13, SNHG10, FBXO34, GON7, UBR7, PRSS53, ZNF646, VKORC1, ZNF668, COX8C, PTGER2, BTBD7, LOC100862671, DDHD1, ZNF839, MOK, WDR20, BFAR,
PLA2G10, CPPED1, GPR139, TCL6, TCL1B, TCL1A, TRIM52, KIR3DL3, ACSM5, LOC439994, TUNAR, LINC01550, LINC01446, SLC24A4, EVL, DEGS2, NDUFB1, CPSF2, RGPD4-DT, ATXN3, ACSM1, ZNF14, GSC, GSKIP, ATG2B,
C14orf132, BDKRB2, VRK1, BDKRB1, TRAF3, C16orf54, TLCD3B, FIMP1, ALDOA, DOC2A, HIRIP3, INO80E, RIN3, TAOK2, TMEM219, ZG16, KIF22, MAZ, PRRT2, PRIMA1, MAPK1IP1L, OR52N1, CRPPA-AS1, ITPK1, STX4,
PELI2, LILRB3, LOC613037, CORO1A, ANO3, XYLT1, PTGDR, PLA2G12B, OIT3, NID2, HSP90AA1, MIR1247, DIO3, DIO3OS, TXNDC16, DICER1, MIR3173, CINP, ACSM2A, BZW2, TMEM260, TMCO5A, BEGAIN, WDR25, OTX2,
SLC25A47, WARS1, SLC25A29, MIR345, YY1, OTX2-AS1, GPR137C, LINC00523, DLK1, SNORD113-1, MEG8, SNORD113-2, MIR1185-2, MIR376A2, MIR376A1, MIR1193, MIR1197, MIR376C, MIR376B, MIR379, SNORD114-31, SNORD114-30, SNORD114-20, SNORD114-1, SNORD114-6,
SNORD114-5, SNORD114-4, MIR494, MIR337, MIR136, MIR665, MIR889, MIR411, SNORD114-14, MIR539, MIR493, MIR495, MIR300, MIR381, MIR380, MIR323A, MIR2392, MIR654, MIR543, MIR758, MIR1185-1, MIR487B, SNORD114-22, SNORD114-23, SNORD114-21,
SNORD114-26, SNORD114-27, SNORD114-24, SNORD114-25, SNORD114-28, SNORD114-29, MIR299, MIR433, MIR432, MIR431, SNORD113-9, SNORD113-4, SNORD113-5, SNORD113-6, SNORD113-7, RTL1, MIR329-2, MIR329-1, SNORD114-8, MIR127, SNORD114-9, SNORD114-3, SNORD114-2, SNORD114-7, SNORD114-19,
SNORD114-18, SNORD114-13, SNORD114-12, SNORD114-11, SNORD114-10, SNORD114-17, SNORD114-16, SNORD114-15, MIR770, MEG3, MIR409, MIR485, MIR154, MIR134, MIR410, MIR668, MIR369, MIR541, MIR412, MIR496, MIR382, MIR323B, MIR656, MIR655, MEG9,
MIR487A, MIR377, FRMD6-AS1, CNIH1, GMFB, CDKN3, CGRRF1, LOC730183, MIR1270, SETD3, CCDC85C, CCNK, MIR4308, SAMD4A, GCH1, MIR5580, ANKRD9, MIR4309, DICER1-AS1, TECPR2, ZNF626, RCOR1, ECD, NUDT13, MRPS16,
MSS51, DNAJC9, FAM149B1, DNAJC9-AS1, ANXA7, CFAP70, P4HA1, SERPINA3, SERPINA4, SERPINA5, SERPINA13P, LINC00648, MEOX2, WDHD1, SOCS4, CDIPTOSP, CDIPT, PAGR1, MVP, SEZ6L2, ASPHD1, GDPD3, MAPK3, YPEL3, TBX6,
PPP4C, KCTD13, ZNF430, ZNF85, ARL6IP1, RPS15A, TSPAN13, CTF1, FBXL19-AS1, BCL7C, MIR762, MIR4519, ORAI3, FBXL19, HSD3B7, STX1B, SETD1A, PAPOLA, ACSM2B, ZNF629, PHKG2, RNF40, CFAP119, RTRAF, LINC00239,
KIR2DL3, AHR, RRN3P2, SOSTDC1, ANKMY2, NFATC2IP, MIR4517, AK7, ABHD12B, PPP2R5C, PYGL, BMP4, TMX1, LINC00640, LILRA6, VSTM2A-OT1, VSTM2A, MIR4637, OTULINL, SERPINA6, PPP4R4, SERPINA10, IFI27L2, IFI27, IFI27L1,
DDX24, OTUB2, FAM181A, FAM181A-AS1, CLMN, HHIPL1, ZNF826P, CCDC197, ASB2, POFUT4, CHCHD1, SEC24C, SERPINA11, FBXL7, NTAN1, AGR2, FBRS, SNORA30, SRCAP, VOPP1, LANCL2, CATSPERB, TRIP11, NFKBIE, MIR4647,
SLC35B2, TMEM151B, HSP90AB1, DRC5, PPP3CB, USP54, TUFM, MIR4721, MRPL14, SLC29A1, GTF3C1, OR51F2, OR52R1, IL21R-AS1, OR51F1, OR51S1, IL4R, THSD4, SMG1, CD19, RABEP2, SMG1P5, SERPINA1, LRRC72, SPNS1,
LAT, ANKH, OTULIN, LOC100130744, DMAC2L, GDE1, CDKL1, MAP4K5, ATL1, SAV1, ZSWIM8-AS1, NDST2, ZSWIM8, FRMD6-AS2, FRMD6, TMC5, SERPINA12, DNAH5, RRN3, MDGA2, AGR3, CYP46A1, FBLN5, EML1, TC2N,
KNOP1, CRPPA, TMC7, COQ7, AARS2, TMEM63B, CAPN11, ATXN2L, NIN, CLEC19A, IL21R, DEK, FLJ21408, CCP110, CD2BP2, VPS35L, ITPRIPL2, UNC79, TRIM9, SERPINA9, L2HGDH, ZNF785, ZNF764, ZNF688, ZNF689,
MIR3180-4, ABCC6P2, LRFN5, POLE2, GPRC5B, SYT17, LRR1, RPS29, KDM8, NSMCE1, SLIT2, LINC01588, LINC01599, VCPKMT, SOS2, ARF6, KCNIP4, SNX29, NPIPA1, RASA4CP, SPDYE1, RPL36AL, MGAT2, DNAAF2, OR52N5,
LOC100289092, ATP2A1, SH2B1, NEUROD6, STARD3NL, DCTPP1, SEPHS2, AOAH-IT1, SEC61G, IQCK, TBC1D10B, HERPUD2, DYNC1H1, MIR1200, AOAH, ZNF747, ZNF768, LOC100129345, KLHDC1, GARS1, LOC401320, GGCT, INMT, CRHR2, NOD1,
GPR141, SFRP4, EPDR1, NME8, SEPTIN1, MYL11, ZNF771, MATCAP2, DKFZP586I1420, C16orf82, PPP1R17, NEMF, KLHDC2, MIR484, ADCYAP1R1, ANLN, ABCC1, AQP1, MIR4518, GHRHR, SEPTIN7, EEPD1, DPY19L2P1, NOMO1, ITGAL,
PRR15, SPIN4, EGFR-AS1, PRR14, SEC23A, LOC401324, FKBP14, MTURN, PLEKHA8, VPS41, DPY19L1, CFAP144P1, SCRN1, MIR550A1, MIR550B1, MIR550A2, MIR550B2, LINC00997, ZNRF2P1, NPSR1-AS1, NPSR1, LSM5, LOC100130673, ITPRID1, ZNRF2,
AVL9, ZNF48, NDE1, INMT-MINDY4, MINDY4, MARF1, ELMO1, MIA2, GEMIN2, LOC100288846, TRAPPC6B, PNN, EGFR, TBX20, WIPF3, LOC100506497, TRIL, DPY19L1P1, JAZF1-AS1, MPLKIP, PDE1C, CER1, LOC100506895, NT5C3A, NFIB,
MIR3943, PSMA2, C7orf25, MRPL32, RP9P, PURB, MIR4657, AMPH, STK17A, MPV17L, CPVL, OGDH, CDK13, POU6F2-AS1, SNORA9, SNHG15, MYO1G, SNORA5A, SNORA5C, SNORA5B, CEP20, TYRP1, KBTBD2, CLEC14A, LINC00957,
YAE1, LOC646999, AEBP1, MIR4649, POLM, MYL7, DBNL, YKT6, PGAM2, POLD2, GCK, RALA, COXFA4, NOMO2, LINC00265, LINC00639, LINC00583, BMPER, MIOS, RPA3, HOXA2, HOXA1, HOTAIRM1, FREM1, SSTR1,
UMAD1, TMED4, DDX56, NPC1L1, COA1, TRIO, BLVRA, MRPS24, URGCP-MRPS24, URGCP, PPIA, H2AZ2, KATNIP, INHBA-AS1, INHBA, NACAD, FASTKD4, RAMP3, GLI3, CAMK2B, UBE2D4, POLR2J4, LOC606724, SLX1A-SULT1A3, SLX1A,
SLX1B, LOC388242, BOLA2, LOC613038, SULT1A4, SULT1A3, BOLA2B, SLX1B-SULT1A4, RP9, SCIN, ZMIZ2, C1GALT1, MIR148A, TAX1BP1, ARL4A, SNX10, HOXA13, HOXA11, HOXA11-AS, HOTTIP, CBX3, HOXA10, HOXA7, HOXA6, HOXA5,
HOXA4, HOXA3, HOXA9, HOXA10-HOXA9, HOXA-AS3, MIR196B, HOXA10-AS, KIAA0087, LOC441204, LURAP1L, HNRNPA2B1, FKBP9, LINC02860, JAZF1, NFE2L3, PER3P1, MPDZ, TMEM106B, GLCCI1, CREB5, BMERB1, SKAP2, ZDHHC21, CCM2, SEPTIN7P2,
NPY, RNY5, ADCY1, MIR550A3, DPY19L2P3, ZNRF2P2, CHN2, SMG1P2, PARD3B, LINC01235, IGFBP3, IGFBP1, COCH, LOC100506071, EVX1, NUP42, PHF14, GSDME, OSBPL3, ICA1, LOC100131257, PALS2, NUDCD3

Low copy number (1241):
DLGAP4, MDGA1, SLCO5A1, IQSEC3, CLCN4, ATF5, MS4A4A, SCARA3, CUL9, LAMA1, ABCC10, STMN4, NUP62, IL4I1, KRTAP2-3, KRTAP2-2, MCCD1, SLC22A23, MIR5095, LDLRAD4, PHF21A, LOC100132891, TAF1C, LINC03042, DDX11-AS1,
PREX1, DAAM2, KRTAP2-4, LINC01387, CKM, YEATS2, C6orf15, CDSN, MICB, NFS1, ROMO1, RBM39, C20orf173, KRTAP2-1, NORAD, SCAND1, FAM117B, SACK1C, GDF5, CEP250, SLCO1B7, TSPYL6, RXRA, HLA-C, POU5F1,
TCF19, HCG27, RAD51B, ADAMTS17, B3GAT1-DT, FREM3, CLIP2, KRT83, COL5A1, IGFBP7-AS1, GRAMD1B, ACTN1, KLC3, COMMD7, MAPRE1, MSRB2, AIF1, SNORD84, NFKBIL1, ATP6V1G2, C4B, DXO, WHR1, C4B_2, C4A,
MIR1236, NCR3, TNF, LST1, LTB, LTA, DDX39B, ATP6V1G2-DDX39B, SNORD117, DRD2, SCN5A, LHFPL3, BPIFB1, BPIFA1, BPIFA4P, BPIFA2, BPIFB2, BPIFB6, BPIFB3, RBM12, SPAG4, CPNE1, ERGIC3, NEDD9, UQCC1,
LINC00494, FAM149A, EIF6, MMP24, PHF20, SLCO1B3, PSORS1C3, C20orf203, SPNS3, IQSEC1, SMOC1, CPNE5, ACYP2, ASTN2, NETO1, MIR4646, APOM, LY6G5C, LY6G5B, CSNK2B, GPANK1, C6orf47, SNORD48, HSPA1B, SKIC2,
NEU1, SNORD52, SNHG32, CFB, EHMT2, NELFE, SLC44A4, ZBTB12, C2, VWA7, VARS1, SAPCD1, LY6G6C, LY6G6E, LY6G6D, CLIC1, MPIG6B, DDAH2, LY6G6F, ABHD16A, MSH5-SAPCD1, MSH5, NBPF11, SPATA2, TRERNA1,
PEDS1-UBE2V1, PEDS1, UBE2V1, CEBPB, DPM1, KCNG1, MOCS3, MIR645, BCAS4, RIPOR3, PARD6B, JARID2, L3MBTL4, SNORD12C, SNORD12B, ZFAS1, SNORD12, SNTA1, CDK5RAP1, ZNF341, PXMP4, CHMP4B, BPIFA3, ARFGEF2, ZNFX1,
LOC100131496, NCOA3, AAR2, EPB41L1, CNBD2, RNF114, PROCR, TDRG1, APOBEC2, OARD1, TSPO2, TREML1, TREM2, TREML3P, TREML5P, TREML4, TREM1, NCR2, TREML2, KIF3B, ASXL1, DNMT3B, LOC149950, NEDD4L, LTBP2,
CEP85L, PSORS1C1, PSORS1C2, HSPA1A, HSPA1L, LSM2, RAB5IF, SLA2, TGIF2-RAB5IF, TGIF2, MYL9, BAG6, SNORA38, DSN1, SLC9A8, ADNP, KCNB1, B4GALT5, C20orf144, NECAB3, E2F1, ACTL10, SUN5, BPIFB4, HLA-B,
EIF2S2, RALY, MIR4755, HMGB3P1, ACSS2, ASIP, TP53INP2, MAP1LC3A, NCOA6, MYH7B, MIR499A, MIR499B, EDEM2, GSS, MIR644A, TRPC4AP, DYNLRB1, AHCY, PIGU, BACH2, MIR3616, ZMYND8, DDX27, CSE1L, HLA-DRB1,
KCNK15, CCN5, MIR3646, TTPAL, LINC01260, PKIG, SERINC3, OSER1-DT, OSER1, FITM2, GDAP1L1, R3HDML, RIMS4, DCTD, SLC35H1, CDH22, ZNF334, ZNF663P, OCSTAMP, ELMO2, MKRN7P, SLC12A5, SLC2A10, TP53RK, NFYA,
UNC5CL, LINC00951, NCOA5, CD40, CYP2E1, CIMIP6, MOCS1, DENND1A, GABBR1, HLA-F, UBD, HLA-G, LOC554223, HCG4, CPT1B, CHKB-CPT1B, MIR4435-2HG, PIP4K2A, IRF8, GCOM1, MYZAP, NCALD, TRIM40, TRIM10, TRIM15,
TRIM26, HLA-L, RPP21, PRRC2A, NDRG3, FAM167A, TRIM31, WFDC12, WFDC5, KCNS1, YWHAB, STK4, WFDC9, WFDC10A, WFDC11, PI3, SLPI, POLR1H, PPP1R11, SEMG2, WFDC6, SPINT3, EPPIN, EPPIN-WFDC6, RBPJL,
SYS1, SDC4, TP53TG5, WFDC10B, WFDC13, UBE2C, TNNC2, PLTP, CTSA, PCIF1, MMP9, SNX21, CBFA2T2, ITCH, HLA-J, MIR4641, LARGE1, PGC, FRS3, TOMM6, PRICKLE4, MBP, SLC13A3, PHACTR3, MIR5692A1,
SV2C, HLA-DRA, WFDC3, DNTTIP1, LOC284009, MOG, ZFP57, RIMOC1, NPHP1, FBXO4, SNORD32B, OR2H2, LRRC4C, LOC100287792, TTI1, MTCL2, STAU1, JPH2, MATN4, IFITM4P, STK4-DT, PABPC1L, WFDC2, RNF39, SEMG1,
PIGT, ZSWIM1, SPATA25, NEURL2, ZSWIM3, LINC01015, ACOT8, ZNF335, SAMHD1, FER1L4, OXCT1, FBXO9, TAF8, SULF2, COL22A1, BYSL, MED20, FOXP4, TFEB, PTPN1, HCP5, HCG26, MSRA, GSTA3, HNF4A,
TSBP1, BTNL2, PTGIS, TLDC2, TOMM34, NOL4L, TRIM39-RPP21, TRIM39, RAMP1, SNORA71C, SNORA71B, SNORA71A, SNORA71E, SNORA60, SNHG17, SNHG11, SNORA71D, ADIG, MROH8, RALGAPB, KIAA1755, VSTM2L, BPI, TGM2, RPRD1B,
LINC00489, HLA-F-AS1, SACK1D, KCNK16, DHX35, IL17F, IL17A, MIR206, MIR133B, MCM3, EFHC1, PAQR8, GSTA7P, LOC730101, GSTA4, CILK1, GCM1, MICA, USP49, RPL7, RDH10, LOC100130301, SNAI1, ADA, GSTA5,
HLA-DOA, VEGFA, GTPBP2, MAD2L1BP, RSPH9, MRPS18A, HCG23, ADCY10P1, DUSP22, PDE9A, PVT1, ASIC2, RORA, RPN2, MANBAL, GHRH, CTNNBL1, NNAT, BLCAP, HLA-DMB, BRD2, MTUS2, PPP1R16B, EXD3, CCDC167,
CMTR1, RNF8, PIM1, PTPN13, SLC7A1, DBNDD2, L3MBTL1, MYBL2, HCG18, HCG17, SLC32A1, ACTR5, KCNK17, EPHB1, MSC, LOC339568, HCRTR2, GFRAL, LINC00922, C6orf132, NCAM1, NTM, LOC100288974, TERF1, TJAP1,
LRRC73, DLK2, POLR1C, YIPF3, XPO5, POLH, GTSF1L, TOX2, HCG22, HLA-DQA2, LOC283194, SYS1-DBNDD2, SRC, DNPH1, TTBK1, ZNF318, SLC22A7, CRIP3, HLA-DMA, LPP, PGK2, CRISP3, CRISP2, TBC1D22B, TMEM217,
GLYATL3, RHAG, C6orf141, IFT52, KIF6, HCG9, EMILIN3, LPIN3, PLCG1, PML, TRAM2, MAFB, CCND3, LBP, SNORD115-43, SNORD115-29, SNORD115-36, SNORD115-11, KCNK5, SAYSD1, PPIL1, CALHM1, ARHGAP40, PTK7, SRF,
TBCC, ATP6V0CP3, BICRAL, PEX39, RPL7L1, EYA2, MYO5B, LYSMD2, RBL1, POLR1HASP, PSMB8, TAP2, PSMB8-AS1, KLHDC3, GNMT, CNPY3, PTCRA, MEA1, RRP36, PPP2R5D, PEX6, CUL7, MRPL2, KLC4, LINC01512,
MMUT, CRISP1, GLO1, DEFB112, DEFB113, DEFB110, DEFB133, DEFB114, CENPQ, SACK1B, MIR5685, RPS16P5, TOP1, ELOVL5, ZHX3, TFAP2D, TMEM14A, TMEM70, ELOC, LAS1L, FRMD8P1, FLJ39080, MIR2052, SPAG16, BAG2,
RAB23, SBSPON, CELF4, LOC100131047, C6orf89, ENTREP2, UBR2, PRPH2, PIK3R1, ADGRD1, CTIF, DIP2A, STAU2-AS1, MIR4462, SPINT4, FLNA, MIR1468, AMER1, ASB12, PI16, LOXHD1, MTMR8, TFAP2B, UBE2W, MTCH1,
LY96, ZC4H2, ZC3H12B, MIR5681A, MIR5681B, BEND6, GDAP1, TRPA1, LOC392232, COL21A1, ZBTB10, PKHD1, PI15, CCHCR1, RMDN1, ATP6V0D2, CPNE3, CDKN1A, RAB44, SRSF3, PXT1, STK38, HEY1, ZFHX4-AS1, E2F5,
RBIS, BMP5, GSTA1, FABP5, KIAA1586, ZNF451, PMP2, PSKH2, FABP12, FABP4, FABP9, HLA-DRB5, MIR4749, PTOV1, MIR4751, FGD2, CA1, CA13, CA3, CA2, ZFAND3, PDZD2, ENPP4, TINAG, ENPP5,
PLA2G7, ANKRD66, SLC25A27, TDRD6, WFDC8, HNF4G, DEF6, CLPSL2, ZNF76, FANCE, RPL10A, WWP1, MIR5708, ARHGAP6, MIR3925, LRRCC1, PEX2, STMN2, MIR586, KCNMA1, RUNX2, IL7, SLC10A5, ZFAND1, IMPA1,
PTOV1-AS1, SIGLEC16, TBC1D17, MIR4750, GLP1R, ARHGEF9, ADGRF5, LOC100287846, HLA-DOB, MEP1A, PSMB9, PKIA, ZC2HC1A, LHFPL5, SRPK1, MIR5690, ARMC12, TEAD3, SCUBE3, SGK2, KLHL31, SNX16, MRPS28, NAP1L3, RCN3,
MIR223, LINC00293, CHMP4C, ADM5, CPT1C, MIR5088, PRMT1, BCL2L12, IRF3, NOSIP, PRRG2, SCAF1, RRAS, PRR12, DNAH8, FUZ, MED25, PNKP, AKT1S1, KRT75, ADGRF1, ADGRF4, OPN5, ADGRF2P, CYP39A1,
ZNF704, REXO1L1P, CLPS, SNRPC, TCP11, TULP1, PPARD, CLPSL1, CNGB3, MAPK13, TPD52, LRRC1, FAM133A, FCGRT, TRAM1, IZUMO2, SNAR-D, SNAR-B2, SNAR-B1, GSTA2, MIR150, SNORD32A, SNORD34, SNORD33, RPL13A,
RPS11, SNORD35A, SNORD35B, TSKS, AP2A1, ZNF473, IQGAP2, SIGLEC11, RNU6-71P, P2RX2, CRISPLD1, ILRUN, TAP1, ZFHX4, TNFRSF21, TAF11, SOX17, SLC26A8, MAPK14, BLTP3A, NPBWR1, ALKAL1, PRDM14, KCNC3, NAPSB,
MYH14, JPH1, TCEA1, LRRC4B, ASPDH, JOSD2, EMC10, NR1H2, POLD1, GARIN5A, SPIB, NAPSA, SYT3, RPS6KA2, LOC286189, LOC286190, LACTB2, SNHG6, SNORD87, LINC01289, SNAI2, UBE2V2, FLT3LG, PIH1D1, ALDH16A1,
SBF1P1, MOS, RPS20, SNORD54, DST, LINC00654, ZNF808, C8orf44, VCPIP1, STAU2, SULF1, VXN, CEBPD, MYBL1, CALHM2, MRPL15, LYPLA1, HMGCLL1, LINC00967, CRH, TRIM55, RRS1-DT, ATP6V0E2, MCM4, PTCHD4,
RP1, DNLZ, CARD9, MYBPC2, COPS5, PCMTD1, HEPH, TCF24, CSPP1, CLXN, ZNF137P, CHCHD7, SDR16C5, DKKL1, SLC17A7, GFY, PTH2, PPP1R42, PPDPFL, PLAG1, TMEM68, TGS1, LINC00968, CYP7A1, PTTG3P,
ZNF701, CLIC5, ZNF534, ERCC2, ZNF862, RRS1, ADHFE1, ATP6V1H, CLEC11A, ANKS1A, SLC7A13, LINC01299, ATP6V0E2-AS1, MIR124-2, MIR124-2HG, ZNF611, ZNF600, DKFZP434A062, GPSM1, GGT7, C19orf81, SNORD115-5, SNORD115-9, SNORD115-12, BPNT2,
MLIP-IT1, NCOA2, VSIG4, LOC286177, LINC00588, CD37, TEAD2, KRT13, KASH5, KRT15, KRT19, ZNF473CR, ZNF321P, ZNF320, ACSL6, UBXN2B, SDCBP, PENK, LINC00251, LOC401463, BHLHE22, GGH, SGK3, TTPA, YTHDF3,
C8orf44-SGK3, ZNF880, MIR643, ZNF528, SNAPC4, SORCS2, MYH9, ZNF610, DISP1, MCMDC2, PGAM5, PDCD11, SHANK1, ARMC1, DNAJC5B, GPR32, SNORD88C, KCTD20, RB1CC1, NKAIN3, RGS20, SNORD115-10, PPP2R1A, ZNF836, ZNF616,
MIR4324, SLC6A16, LOC100294145, NSMAF, HLA-A, CYP7B1, ZNF578, ZNF766, ZNF480, RCAN2, OPRK1, LHX3, ERVV-2, ERVV-1, ZNF175, LINC01530, CEACAM18, SIGLEC8, SIGLEC6, SIGLEC9, SIGLEC7, MTFR1, OR12D2, OR11A1, OR14J1,
OR5V1, OR12D3, OR10C1, PDE7A, TRIM27, LOC401242, LOC100129636, ZNF311, OR2W1, OR2B3, SNORD88A, SNORD88B, ACP4, C19orf48P, KLK3, KAAG1, MRS2, MEIS3, OR2J3, ZNF160, NRSN1, SNAR-F, SNORD109A, SNORD109B, HLA-DQB2,
NAPA-AS1, KPTN, NAPA, ALDH5A1, ZNF614, ZNF432, TSPEAR, ZNF702P, ZNF816, LOC100507651, ZNF816-ZNF321P, HAS1, FPR1, ALOX5AP, MIR125A, MIR99B, MIRLET7E, SPACA6, SIGLEC10, LOC100129083, MIR548H4, SIGLEC17P, CD33, IGLON5, SIGLECL1,
CLDND2, C19orf84, VSIG10L, ETFB, NKG7, LIM2, KLK5, MIR4470, KLK8, KLK9, KLK12, KLK13, KLK10, KLK11, KLK14, CTU1, ASPH, MGAT5B, LINC01270, OR2H1, SELENOW, TPRX1, NOP53, SNORD23, TMEM277P,
KLK1, ACOT13, TDP2, C6orf62, SLC8A2, TOX, C8orf34, ZNF613, ZNF350, RASIP1, MAMSTR, ZNF615, FUT1, IZUMO1, FGF21, XKR9, MSN, QSOX2, MIPEPP3, KLKP1, KLK4, ZNF541, FPR2, MIR4639, MYLIP,
CDKN2B, SYTL5, KLK6, KLK7, GMNN, ANKLE2, H2AC2P, SLC17A4, SLC17A1, MAS1L, ZKSCAN4, ZSCAN26, NKAPL, ZSCAN9, TOB2P1, ZKSCAN3, SCAND3, ZSCAN31, GPX5, ZSCAN12, ZSCAN23, PRKDC, CABP5, PLA2G4C, VRK3,
CHD6, ZNF649, ZNF165, ZSCAN12P1, OR2B6, KIAA0319, CD2AP, HSD17B14, BCAT2, ARFGEF1, ZNF391, ZNF204P, ZNF184, VN1R10P, POM121L2, BTBD9, GMPR, LYN, SNORD95, CA8, RAB2A, RIPOR2, PREX2, H2BC1, H2AC1,
BIN1, SLC17A3, HUS1B, ZKSCAN8, LOC100130298, EHD2, IRF4, CRX, MSL3, GPX6, PGBD1, OR2B2, ZNF804B, CMAHP, SNRPD1, BICRA, SCGN, SULT2A1, ZNF577, PRSS16, KCNA7, NTF4, LIN7B, CGB8, CGB5,
CGB7, CGB1, CGB2, SNAR-G1, SNAR-G2, CGB3, LHB, SNRNP70, RUVBL2, C19orf73, ZSCAN16, TRPM4, GSN, ABT1, ZNF322, PPP1R15A, TULP2, PLEKHA4, ZNF841, PXMP2, H3C12, H2BC17, H2AC17, H4C9, H2BC11,
H2BC12, H2AC12, H2AC11, MIR3143, RACK1, H1-5, H2AC16, SPIDR, LINC01012, ST18, LOC100505718, H3C10, LOC100131289, H2BC13, H2BC14, H2AC13, H2AC14, H4C11, H4C12, H2BC15, H2AC15, ELSPBP1, SIGLEC12, HRC, PIGZ,
ZNF83, CEACAM22P, DHX34, MIR320C1, SNAR-C3, SNAR-C4, ESCO1, MIR1-2, MIR133A1, FPR3, FTL, GYS1, DHDH, STOM, HMGN4, HCG11, LOC285819, BTN1A1, CDKN2B-AS1, ZNF468, H3C8, H2BC10, BTN2A2, BTN3A2, LOC100270746,
BTN2A3P, H4C7, H4C6, H3C7, H2BC9, H4C13, H3C11, H2AC4, RAB14, KLF8, NCBP2AS2, TSNAX-DISC1, DISC1, DTNBP1, MIB1, SUPT3H

Gene list: HCC4006
